microRNA set: spermidine synthase activity (GO:0004766)
Species: Mus musculus
Database: miEAA, GO Annotations indirect mature

microRNAs (1):
mmu-miR-27a-3p
